Organism: Candida albicans SC5314
Source: Gene Ontology annotations
Aspect: molecular function
Evidence codes: IMP mutant phenotype

Genes annotated directly (1):
- OPT4 (Opt4p): enables, IMP PMID:40695824

GO term: peptidoglycan transmembrane transporter activity
Enables the transfer of peptidoglycans, a class of glycoconjugates found in bacterial cell walls, from one side of a membrane to the other.
Identifier: GO:0015647
Synonyms: murein transporter activity
Parent terms: is a macromolecule transmembrane transporter activity; is a carbohydrate derivative transmembrane transporter activity
